Regulator: RFXAP (regulatory factor X associated protein)
Species: Homo sapiens
Database: RegNetwork

Targets (19):
- HLA-DRB5 (major histocompatibility complex, class II, DR beta 5)
- HLA-DQB1 (major histocompatibility complex, class II, DQ beta 1)
- HLA-DQA1 (major histocompatibility complex, class II, DQ alpha 1)
- HLA-DQB2 (major histocompatibility complex, class II, DQ beta 2)
- HLA-DRA (major histocompatibility complex, class II, DR alpha)
- SMARCA4 (SWI/SNF related BAF chromatin remodeling complex subunit ATPase 4)
- RFXANK (regulatory factor X associated ankyrin containing protein)
- HLA-DRB1 (major histocompatibility complex, class II, DR beta 1)
- HLA-DPA1 (major histocompatibility complex, class II, DP alpha 1)
- HLA-DMA (major histocompatibility complex, class II, DM alpha)
- HLA-DRB4 (major histocompatibility complex, class II, DR beta 4)
- RFX5 (regulatory factor X5)
- HLA-DMB (major histocompatibility complex, class II, DM beta)
- HLA-DQA2 (major histocompatibility complex, class II, DQ alpha 2)
- HLA-DOA (major histocompatibility complex, class II, DO alpha)
- HLA-DRB3 (major histocompatibility complex, class II, DR beta 3)
- CIITA (class II major histocompatibility complex transactivator)
- HLA-DPB1 (major histocompatibility complex, class II, DP beta 1)
- HLA-DOB (major histocompatibility complex, class II, DO beta)
